# meiosis defective early emb

Organism: Caenorhabditis elegans
Source: WormBase phenotype annotations

Animals exhibit defects in the progression of meiosis which ultimately result in embryonic lethality.

Genes whose perturbation gives this phenotype (23):
- air-2 (Aurora/IPL1-related protein kinase 2): (RNAi) WBPaper00005311; (RNAi) WBPaper00005264; (RNAi) WBPaper00004268
- apc-1 (Anaphase-promoting complex subunit 1): (RNAi) WBPaper00005096
- aspm-1 (Calponin-homology (CH) domain-containing protein): (RNAi) WBPaper00004402
- cdc-25.1 (M-phase inducer phosphatase cdc-25.1): (RNAi) WBPaper00003402
- cyp-31A2 (CYtochrome P450 family): (RNAi) WBPaper00033072
- F56C9.12 (ncRNA): (RNAi) WBPaper00005311; (RNAi) WBPaper00005264
- gsp-1 (Serine/threonine-protein phosphatase PP1-alpha): (RNAi) WBPaper00005311; (RNAi) WBPaper00005264
- gsp-2 (Serine/threonine-protein phosphatase PP1-beta): (RNAi) WBPaper00005311; (RNAi) WBPaper00005264
- ify-1 (Securin-like protein): (RNAi) WBPaper00005604
- K06A5.2 (DUF389 domain membrane protein): (RNAi) WBPaper00003402
- klp-15 (Kinesin motor domain-containing protein): (RNAi) WBPaper00004402
- klp-16 (Kinesin motor domain-containing protein): (RNAi) WBPaper00004402
- klp-18 (Kinesin motor domain-containing protein): (RNAi) WBPaper00042522
- lig-4 (DNA ligase IV): (RNAi) WBPaper00025138
- linc-154 (ncRNA): (RNAi) WBPaper00005264
- mei-1 (Meiotic spindle formation protein mei-1): (RNAi) WBPaper00004402; (RNAi) WBPaper00042522
- mei-2 (Meiotic spindle formation protein 2): (RNAi) WBPaper00004402
- pph-4.1 (Serine/threonine-protein phosphatase 4 catalytic subunit 1): (RNAi) WBPaper00005225
- rec-8 (Meiotic recombination protein rec-8): (RNAi) WBPaper00005264
- scc-3 (Cohesin subunit scc-3): (RNAi) WBPaper00006112
- sep-1 (Separin homolog sep-1): (RNAi) WBPaper00004997; (RNAi) WBPaper00005264
- tac-1 (Transforming acid coiled-coil-containing protein 1): (RNAi) WBPaper00006060; (RNAi) WBPaper00006061
- Y56A3A.2 (Membrane-bound transcription factor site-2 protease): (RNAi) WBPaper00005225

Further genes annotated to more specific terms (60):
- mesp-1 (MEiotic SPindle)
- ddl-1 (WASH complex subunit homolog 3)
- ccd-5 (C2 domain-containing protein)
- pbs-4 (Proteasome subunit beta type-2)
- R12E2.17 (ncRNA)
- mat-1 (Cell division cycle protein 27 homolog)
- rpn-5 (PCI domain-containing protein)
- imb-2 (Importin N-terminal domain-containing protein)
- pbs-2 (Proteasome subunit beta)
- emb-27 (Cell division cycle protein 16 homolog)
- Y57E12AL.6 (uncharacterized protein)
- csn-4 (COP9 signalosome complex subunit 4)
- W10C6.3
- rpt-4 (putative 26S proteasome regulatory subunit 10B)
- pas-2 (Proteasome subunit alpha type-2)
- ubq-1 (Ubiquitin-related)
- emb-30 (Abnormal embryogenesis protein 30)
- rpn-3 (26S proteasome non-ATPase regulatory subunit 3)
- lsm-5 (U6 snRNA-associated Sm-like protein LSm5)
- pas-1 (Proteasome subunit alpha type-6)
- rpn-7 (26S proteasome non-ATPase regulatory subunit 6)
- F59E12.17 (Anaphase-promoting complex subunit 13)
- pas-3 (Proteasome subunit alpha type-4)
- sam-4 (BLOC-1-related complex subunit 5)
- pbs-1 (Proteasome subunit beta)
- rpn-6.1 (putative 26S proteasome regulatory subunit rpn-6.1)
- rpn-11 (26S proteasome non-ATPase regulatory subunit 14)
- pas-5 (Proteasome subunit alpha type-5)
- com-1 (DNA endonuclease activator Ctp1 C-terminal domain-containing protein)
- rpt-5 (26S protease regulatory subunit 6A)
- Y6B3B.15 (ncRNA)
- Y57A10A.24 (EB domain-containing protein)
- pbs-6 (Proteasome subunit beta type-1)
- pbs-7 (Proteasome subunit beta)
- vbh-1 (RNA helicase)
- sdha-1 (Succinate dehydrogenase)
- ulp-2 (Ubiquitin-like protease 2;Ubiquitin-like protease family profile domain-containing protein)
- pas-4 (Proteasome subunit alpha type-7)
- pas-6 (Proteasome subunit alpha type-1)
- pbs-5 (Proteasome subunit pbs-5)
- ubq-2 (Ubiquitin)
- gld-1 (Female germline-specific tumor suppressor gld-1)
- pbs-3 (Proteasome subunit beta type-3)
- csn-6 (COP9 signalosome complex subunit 6)
- gld-2 (Poly(A) RNA polymerase gld-2;polynucleotide adenylyltransferase)
- fzy-1 (WD repeat-containing protein fzy-1)
- uba-1 (E1 ubiquitin-activating enzyme)
- rpn-1 (26S proteasome non-ATPase regulatory subunit 2)
- apc-11 (Anaphase-promoting complex subunit 11)
- cdk-1 (Cyclin-dependent kinase 1)
- rpn-2 (26S proteasome non-ATPase regulatory subunit 1)
- pas-7 (Proteasome subunit alpha type-3)
- erh-2 (Enhancer of rudimentary homolog 2)
- rpn-8 (26S proteasome non-ATPase regulatory subunit 7)
- C02F5.12 (Putative zinc finger protein C02F5.12)
- apc-2 (Anaphase-promoting complex subunit 2)
- rpt-2 (putative 26S proteasome regulatory subunit 4)
- cdc-26 (Anaphase-promoting complex subunit CDC26)
- rpt-3 (putative 26S proteasome regulatory subunit 6B)
- rpt-1 (26S proteasome regulatory subunit 7)

Identifier: WBPhenotype:0001041
Parent terms: is a meiosis variant; is a early embryonic lethal
Child terms with annotated genes: passage through meiosis defective early emb (67)
